Relations of Homo sapiens GTF2A1 in MSigDB transcription factor motif sets, through Pathway Commons

GTF2A1 controls expression of ABCA1; ABCC6; ABCG4; ACACA; ACTG2; ACTR1B; ADAM10; ADAM11; ADAMTS5; ADD3; ADIPOR2; ALDH3A1; ALX3; ANGPT1; ANKS1B; ANP32A; ANXA3; AP4M1; APC2; APPBP2; ARHGAP44; ARHGAP5; ARHGEF25; ARMCX6; ASCL1.
GTF2A1 controls expression of ATP1A2; ATP2A2; ATXN1; ATXN7L1; ATXN7L2; AXL; BAHD1; BAZ2A; BCAT2; BCL11A; BCL2L2; BCL6; BCL7A; BCL9L; BHLHE22; BIRC3; BMAL1; BMF; BORCS6; BTBD3; C1orf21; C2CD2L; CA10; CA14; CALM2.
GTF2A1 controls expression of CAPN1; CAPN3; CAPN5; CASKIN2; CATIP; CBFA2T2; CBX4; CBX6; CCDC88B; CCKAR; CCND1; CCND2; CD248; CD44; CDC14A; CDC25B; CDH3; CDIPT; CDK12; CDK15; CELF1; CELF4; CHD4; CHRDL1; CHRM1.
GTF2A1 controls expression of CHRND; CKAP4; CKMT1A; CKMT1B; CLUL1; CNN1; CNNM1; CNST; CNTN2; COL15A1; COL16A1; COL1A1; CORO1C; CRTC2; CRYAB; CS; CSPG4; CTNNBIP1; CYFIP1; CYGB; DCP1A; DDX5; DGKZ; DLX3; DNAJC7.
GTF2A1 controls expression of DPF3; DSCAM; DTX1; EDEM1; EED; EGR1; EHBP1; EIF5; ELAVL1; ELAVL3; EMILIN1; EMX2; ENTR1; EP300; EPB41; EPHA1; ERG28; ESRRG; ETHE1; ETV6; FAM20A; FBXO11; FBXO36; FCHSD2; FEV.
GTF2A1 controls expression of FFAR4; FGF11; FGF14; FGF17; FHL2; FKBP8; FLI1; FLYWCH1; FOSB; FOXA2; FOXB1; FOXE1; FOXG1; FOXP2; FRS3; FZD10; GABARAPL2; GAN; GATA3; GGN; GHDC; GJA1; GJC1; GNAS; GOLGB1.
GTF2A1 controls expression of GPC3; GPC4; GPR162; GPR19; GPX2; GSC; H2AZ1; HAND2; HAPLN3; HCAR1; HCFC1R1; HEXD; HEXIM1; HJV; HMG20B; HOXA2; HOXA9; HOXB1; HOXC10; HOXC11; HOXC5; HOXD11; HOXD8; HPSE2; HSPB2.
GTF2A1 controls expression of HTN1; HYAL2; ID3; IER2; IER3; IER5; IFRD1; IL10; IL11; IL22; IL34; INHA; INO80; INPPL1; IRAG1; IRS1; IRX5; ITCH; ITGA1; ITGA3; JAG1; JDP2; JMJD1C; JPH3; JUP.
GTF2A1 controls expression of KCNH3; KCNJ10; KCNQ4; KDELR2; KLC2; KLHL1; KLK7; KPNB1; KRT36; KRT72; KRTAP20-2; KRTCAP2; KTN1; LAMA3; LDB1; LEP; LHX6; LIN28A; LINC03122; LMNA; LMO3; LMO4; LRP1; LRP3; LRR1.
GTF2A1 controls expression of LUC7L; LYL1; MAF; MAFB; MANEAL; MAP4K3; MAPK10; MAPKAPK3; MAX; MCM7; MCTS1; MEIS1; MEIS2; MEOX1; MICAL2; MIR22HG; MLLT6; MMD; MMP15; MMP20; MPP2; MRC2; MS4A1; MSI1; MTA2.
GTF2A1 controls expression of MYCT1; MYH11; MYLK2; NAA60; NAB2; NCDN; NCOA6; NDRG2; NEUROD6; NEUROG3; NFATC4; NFIB; NFIX; NIN; NIPBL; NKIRAS2; NKRF; NKX2-1; NKX2-2; NLGN2; NLGN3; NNAT; NODAL; NPTN; NR1D1.
GTF2A1 controls expression of NR1H3; NR2F1; NR2F2; NR4A1; NRXN1; NUP54; NUTF2; NXPH3; OGFOD3; OSBPL6; OSR1; OTX1; P3H2; PABPN1; PAFAH1B1; PAX1; PAX2; PAX6; PAX9; PBX1; PCDH9; PCF11; PCGF2; PCSK4; PELI2.
GTF2A1 controls expression of PELO; PHF12; PHF13; PHF23; PHPT1; PI4KB; PIGR; PISD; PKP3; PLAG1; PLCB3; PLP1; PLXNC1; PMEPA1; PNPLA6; POLR1G; POU2F1; POU3F3; POU4F1; PPFIA2; PPIG; PPP1R9B; PPP2R5E; PRDM16; PRMT3.
GTF2A1 controls expression of PRMT8; PRPS1; PRRX1; PSMC3IP; PSME3; PTBP3; PTCH2; PTK2B; RAB35; RAB5B; RARG; RBBP4; RCOR2; REEP4; RFX5; RHBDL2; RHBDL3; RNF38; RNF44; ROCK2; RPS6KA5; S1PR1; SALL1; SAP130; SBSN.
GTF2A1 controls expression of SF1; SFRP1; SGCA; SH3BP5L; SHANK2; SIDT2; SIN3A; SIX1; SIX4; SIX5; SLC39A5; SLC7A10; SLC7A8; SLC9A9; SMARCB1; SMG7; SMURF2; SNCAIP; SOX13; SOX2; SOX3; SP7; SP8; SPRED2; SRF.
GTF2A1 controls expression of SRGN; SRPK2; SSH3; ST3GAL2; STAG2; STAT3; STK35; STRAP; STX10; STX1B; SUB1; SYNCRIP; SYT7; SZRD1; SZT2; TBCC; TCF12; TCF7L1; TEKT4; TFAP2B; TFAP4; TFB2M; TFEB; TGFB1; TGFB3.
GTF2A1 controls expression of THOC6; THRA; TLCD4; TMCO5A; TMEM184B; TMEM38A; TMEM86A; TNFSF12; TNFSF12-TNFSF13; TRIB1; TRIM28; TRIM46; TRPC5; TSC22D3; TSEN54; TSPAN2; TSPAN3; TTBK2; TUBB4A; UBTF; UBXN10; UNC119; UNC5C; UPF2; UTP18.
GTF2A1 controls expression of VAMP2; VASH1; VASP; VAX1; VIS1; VPS13C; VSIG2; WDFY2; WDR81; WDTC1; WNK4; XPO1; YPEL4; YRDC; YWHAZ; ZBTB47; ZBTB8OS; ZIC2; ZMYM4; ZMYND8; ZNF143; ZNF263; ZNF579; ZNF580; ZNF644.
GTF2A1 has its expression controlled by AHR; ATF2; ATF4; BPTF; CREB1; E2F1; E4F1; ELK1; FOXA1; FOXA2; FOXF2; FOXJ1; FOXL1; FOXO4; FOXQ1; GATA4; LEF1; MAFG; MAX; MAZ; MYC; MYOG; NFE2L2; NRF1; RUNX1.
GTF2A1 has its expression controlled by SMAD1; SP1; SPZ1; VDR; XBP1; YY1.